Panel: Primary Ovarian Insufficiency_Premature Ovarian Failure
Species: Homo sapiens
Database: PanelApp Australia gene panels (green: diagnostic grade; amber: borderline; red: low evidence)
Description: This panel contains genes that cause non-syndromic and syndromic amenorrhoea, and ovarian insufficiency/failure. It was developed by RMH and Genetic Health QLD. It is a consensus panel used by VCGS. It has been compared against the Genomics England PanelApp 'Primary ovarian insufficiency' panel V1.69, with all discrepancies reviewed and resolved (October 2025). With early onset premature ovarian insufficiency, the following should be considered: • X chromosome abnormality such as Turner syndrome • Presence of FMR1 premutation • Iatrogenic cause (bilateral oophorectomy, chemotherapy, radiotherapy or any other iatrogenic cause) • Presence of thyroid or adrenal auto-antibodies Testing for fragile X premutation and chromosome abnormalities are strongly recommended prior to genomic testing. This panel should be used for individuals with raised FSH. If FSH is low, the Hypogonadotropic hypogonadism panel should be used. Please also consider the Differences of Sex Development panel where appropriate depending on clinical features.
Parent terms: is a Endocrine disorders

Genes on the panel (170):
- AARS2: green, (biallelic; Leukoencephalopathy, progressive, with ovarian failure 615889) PMID:30706699 PMID:27839525
- AIRE: green, (both monoallelic and biallelic; Autoimmune polyendocrinopathy syndrome , type I, with or without reversible metaphyseal dysplasia, MIM# 240300)
- AMH: amber, (monoallelic; Primary ovarian insuffiency) PMID:25750103
- AMHR2 (anti-Mullerian hormone receptor type 2): amber, (monoallelic; Primary ovarian insufficiency) PMID:24912417 PMID:24146295
- ANKRD31: green, (monoallelic; Premature ovarian failure, MONDO:0019852, ANKDR31-related) PMID:34794894 PMID:34257419
- ANOS1 (anosmin 1): green, (x-linked; Hypogonadotropic hypogonadism 1 with or without anosmia (Kallmann syndrome 1) 308700) PMID:1594017 PMID:8504298
- ANTXR1: red, (biallelic; GAPO syndrome MIM#230740) PMID:34794894 PMID:27426988
- ATG7: amber, (both monoallelic and biallelic; Spinocerebellar ataxia, autosomal recessive 31 MIM#619422; primary ovarian insufficiency) PMID:34794894 PMID:34161705
- ATG9A: red, (monoallelic; Primary ovarian insufficiency) PMID:34794894 PMID:30224786
- AXL: red, (monoallelic; Kallman syndrome; normosmic idiopathic hypogonadotropic hypogonadism) PMID:18787040 PMID:24476074
- BIRC6: red, (biallelic; Premature ovarian failure, MONDO:0019852, BIRC6-related) PMID:42082826
- BLM: green, (biallelic; Bloom syndrome MIM#210900) PMID:34794894 PMID:29056561
- BMP15: green, (other; Ovarian dysgenesis 2, MIM# 300510; Premature ovarian failure 4, MIM# 300510) PMID:15136966 PMID:16508750
- BMP8B: red, (monoallelic; Primary ovarian insufficiency) PMID:34794894 PMID:33095795
- BMPR1A: amber, (monoallelic; Primary ovarian insufficiency) PMID:28505269 PMID:34794894
- BMPR1B: amber, (both monoallelic and biallelic (but biallelic mutations cause a more severe disease form); Acromesomelic dysplasia 3 MIM#609441; primary ovarian insufficiency) PMID:34794894 PMID:15805157
- BMPR2: red, (monoallelic; Primary ovarian insufficiency) PMID:34794894 PMID:33095795
- BNC1: green, (monoallelic; Premature ovarian failure 16 MIM#618723) PMID:34794894 PMID:30010909
- BRCA2: green, (biallelic; Fanconi anemia, complementation group D1	MIM#605724; premature ovarian failure) PMID:34794894 PMID:30207912
- BTG4: red, (biallelic; Oocyte maturation defect, MIM#619009) PMID:32502391
- BUB1B: amber, (monoallelic; Premature ovarian failure) PMID:32716490
- C14orf39 (chromosome 14 open reading frame 39): green, (biallelic; Premature ovarian failure 18, MIM# 619203) PMID:27796301
- CCDC141 (coiled-coil domain containing 141): amber, (unknown; Anosmic hypogonadotropic hypogonadism) PMID:27014940 PMID:28324054
- CHD7: amber, (monoallelic; Hypogonadotropic hypogonadism 5 with or without anosmia 612370; CHARGE syndrome 214800) PMID:18834967
- CLPB (ClpB family mitochondrial disaggregase): green, (biallelic; 3-methylglutaconic aciduria, type VII, with cataracts, neurologic involvement and neutropaenia, MIM# 616271 3-methylglutaconic aciduria, type VIIB, autosomal re)
- CLPP: green, (biallelic; Perrault syndrome 3 614129) PMID:23541340 PMID:27087618
- CPEB1: amber, (monoallelic; Primary ovarian insufficiency, MONDO:0005387, CPEB1-related) PMID:34794894 PMID:33095795
- CYP17A1: green, (biallelic; 17-alpha-hydroxylase, 17,20-lyase deficiency        202110)
- CYP19A1: green, (biallelic; Aromatase deficiency 613546) PMID:17164303
- DACH2: red, (monoallelic; Primary ovarian failure, MONDO:0005387, DACH2-related) PMID:15459172
- DAP3: green, (biallelic; Perrault syndrome 7, MIM# 621101) PMID:39701103
- DAZL: amber, (monoallelic; Primary ovarian failure, MONDO:0005387, DAZL-related) PMID:34794894 PMID:33095795
- DCAF17: green, (biallelic; Woodhouse-Sakati syndrome MIM#241080) PMID:34590781 PMID:34794894
- DIAPH2: red, (x-linked; ?Premature ovarian failure 2A 300511)
- DIS3: amber, (biallelic; Infertility disorder, MONDO:0005047) PMID:39400047 PMID:36869713
- DMC1: green, (biallelic; Primary ovarian failure, MONDO:0005387, Azoospermia, MONDO:0100459, DMC1-related)
- DMRT1: amber, (monoallelic; 46,XY disorder of sex development, MONDO:0020040) PMID:40442410 PMID:39777458
- DUSP6: red, (monoallelic; Hypogonadotropic hypogonadism 19 with or without anosmia 615269)
- EIF2B2: green, (biallelic; Ovarioleukodystrophy 603896)
- EIF2B4: green, (biallelic; Ovarioleukodystrophy 603896)
- EIF2B5: green, (biallelic; Ovarioleukodystrophy 603896)
- EIF4ENIF1: green, (monoallelic; Primary ovarian insufficiency, MONDO:0005387, EIF4ENIF1-related) PMID:23902945 PMID:39827467
- ERAL1: amber, (biallelic; Perrault syndrome 6, MIM# 617565) PMID:28449065
- ERCC6 (ERCC excision repair 6, chromatin remodeling factor): amber, (monoallelic; Premature ovarian failure 11 616946)
- ESR1: green, (biallelic; Estrogen resistance, MIM# 615363) PMID:27754803 PMID:23841731
- ESR2: amber, (monoallelic; ?Ovarian dysgenesis 8 618187)
- EXO1: green, (monoallelic; Primary ovarian failure, MONDO:0005387, EXO1-related) PMID:39595984 PMID:32772095
- FANCA: amber, (both monoallelic and biallelic; Primary ovarian insufficiency; Fanconi anemia, complementation group A MIM#227650) PMID:34794894 PMID:33025164
- FANCC: amber, (biallelic; Fanconi anemia, complementation group C MIM#227645) PMID:34794894 PMID:8630504
- FANCI: amber, (biallelic) PMID:38483614
- FANCL: amber, (both monoallelic and biallelic; Primary ovarian insufficiency; Fanconi anemia, complementation group L MIM#614083) PMID:32048394 PMID:32851770
- FANCM: green, (biallelic; Premature ovarian failure 15 MIM#618096) PMID:29231814 PMID:28837162
- FEZF1: amber, (biallelic; Hypogonadotropic hypogonadism 22, with or without anosmia 616030)
- FGF17: amber, (monoallelic; Hypogonadotropic hypogonadism 20 with or without anosmia 615270)
- FGF8 (fibroblast growth factor 8): red, (monoallelic; Hypogonadotropic hypogonadism 6 with or without anosmia 612702)
- FGFR1: red, (monoallelic; Hypogonadotropic hypogonadism 2 with or without anosmia 147950) PMID:18034870
- FIGLA (folliculogenesis specific bHLH transcription factor): green, (both monoallelic and biallelic; Premature ovarian failure, MIM#612310) PMID:18499083 PMID:25314148
- FLRT3: red, (monoallelic; Hypogonadotropic hypogonadism 21 with anosmia 615271) PMID:23643382 PMID:31200363
- FOXL2: green, (monoallelic; Blepharophimosis,epicanthus inversus and ptosis,type 1 and 2,110100; Premature ovarian failure 3,608996) PMID:31077882 PMID:18642388
- FSHB: green, (biallelic; Hypogonadotropic hypogonadism 24 without anosmia, MIM# 229070)
- FSHR: green, (biallelic; Ovarian dysgenesis 1 MONDO:0024463)
- GALT: green, (biallelic; Primary ovarian failure, MONDO:0005387; Galactosemia MIM#230400)
- GATA4: amber, (both monoallelic and biallelic; Primary ovarian insufficiency; congenital heart defect) PMID:34794894 PMID:33095795
- GDF9: green, (biallelic; Premature ovarian failure 14 MIM#618014) PMID:41783724 PMID:38942181
- GGPS1 (geranylgeranyl diphosphate synthase 1): green, (biallelic; Muscular dystrophy, congenital hearing loss, and ovarian insufficiency syndrome, MIM# 619518; Muscular dystrophy) PMID:32403198
- GJA4: red, (monoallelic; Primary ovarian insufficiency) PMID:34794894 PMID:29207017
- GNAS: green, (other; Pseudohypoparathyroidism Ia (103580) AD; Pseudohypoparathyroidism Ib (603233) AD)
- GNRH1 (gonadotropin releasing hormone 1): green, (biallelic; Hypogonadotropic hypogonadism 12 with or without anosmia 614841) PMID:32134721 PMID:19567835
- GNRHR: green, (biallelic; Hypogonadotropic hypogonadism 7 without anosmia 146110) PMID:28348023 PMID:9371856
- HARS2: green, (biallelic; Perrault syndrome 2 614926) PMID:31827252 PMID:31486067
- HELB: amber, (monoallelic; Premature ovarian failure, MONDO:0019852, HELB-related) PMID:41212051
- HELQ: amber, (monoallelic; Primary ovarian insufficiency MONDO:0005387, HELQ-related) PMID:34794894 PMID:24005329
- HFM1: green, (biallelic; Premature ovarian failure 9,615724) PMID:23555294 PMID:24597873
- HNF1B: red, (monoallelic; Renal cysts and diabetes syndrome 137920 AD)
- HROB (homologous recombination factor with OB-fold): green, (biallelic; Ovarian dysgenesis 11, MIM# 620897) PMID:34707299 PMID:31467087
- HS6ST1: red, (monoallelic; {Hypogonadotropic hypogonadism 15 with or without anosmia} 614880)
- HSD17B4: green, (biallelic; Perrault syndrome 1, #MIM 233400)
- HSF2BP: green, (biallelic; Premature ovarian failure, OMIM#619245) PMID:32845237 PMID:35174157
- IGSF10 (immunoglobulin superfamily member 10): amber, (both monoallelic and biallelic; Disorder of sex differentiation, MONDO:0002145, IGSF10-related; delayed puberty) PMID:27137492 PMID:31042289
- IL17RD: red, (both monoallelic and biallelic; Hypogonadotropic hypogonadism 18 with or without anosmia 615267) PMID:32389901 PMID:23643382
- INSL3: amber, (biallelic; Primary ovarian insufficiency) PMID:34794894 PMID:33095795
- KASH5: green, (biallelic; Premature ovarian insufficiency; Infertility disorder, MONDO:0005047, CCDC155-related) PMID:35674372 PMID:35708642
- KHDRBS1: green, (monoallelic; Premature ovarian failure MONDO:0005387, KHDRBS1-related) PMID:34794894 PMID:29808484
- KISS1: amber, (biallelic; Hypogonadotropic hypogonadism 13 with or without anosmia, MIM# 614842) PMID:22335740 PMID:25783047
- KISS1R: red, (biallelic; Hypogonadotropic hypogonadism 8 with or without anosmia, MIM# 614837)
- LARS2: green, (biallelic; Perrault syndrome 4 615300) PMID:29205794 PMID:32423379
- LHB: green, (biallelic; Hypogonadotropic hypogonadism 23 with or without anosmia, MIM# 228300)
- LHCGR: green, (biallelic; Luteinizing hormone resistance, female, (MIM#238320); Leydig cell hypoplasia with pseudohermaphroditism, (MIM#238320)) PMID:11041448
- LHX8: green, (monoallelic; Primary ovarian insufficiency) PMID:36029299 PMID:34794894
- LMNA: amber, (monoallelic; Laminopathy (MONDO#0021106), LMNA-related)
- MCM8: green, (biallelic; Premature ovarian failure 10, MIM#	612885) PMID:32652893 PMID:25437880
- MCM9: green, (biallelic; Ovarian dysgenesis 4, MIM#616185; Hereditary neoplastic syndrome MONDO:0015356) PMID:25480036 PMID:26771056
- MEIOB: amber, (biallelic; Primary ovarian insufficiency) PMID:34794894 PMID:24068956
- MEIOSIN (meiosis initiator): red, (biallelic; MEIOSIN-related premature ovarian insufficiency (POI) MONDO:0005047) PMID:42177587 PMID:37982418
- MGA: amber, (monoallelic; Premature ovarian failure 26, MIM# 621065) PMID:39545409
- MRPL49: green, (biallelic; Combined oxidative phosphorylation deficiency 60, MIM# 621195) PMID:39417135
- MRPL50: amber, (biallelic; Mitochondrial disease, MONDO: 004470, MRPL50-related)
- MRPS22: green, (unknown)
- MRPS7: amber, (biallelic; Combined oxidative phosphorylation deficiency 34, MIM# 617872; sensorineural deafness) PMID:36421788
- MSH4: green, (biallelic; Primary ovarian insufficiency; azoospermia) PMID:34794894 PMID:10809667
- MSH5: amber, (biallelic; Premature ovarian failure 13 MIM#617442) PMID:28175301 PMID:9916805
- NANOS3: amber, (both monoallelic and biallelic; Primary ovarian insufficiency) PMID:25054146 PMID:24091668
- NBN: green, (biallelic; Nijmegen breakage syndrome MIM#251260) PMID:34794894 PMID:20444919
- NCOA7: green, (monoallelic; Inherited premature ovarian failure MONDO:0019852, NCOA7-related) PMID:40745099
- NOBOX: green, (both monoallelic and biallelic; Premature ovarian failure 5,611548) PMID:27836978 PMID:21837770
- NOG: red, (monoallelic; Symphalangism, proximal, 1A MIM#185800) PMID:15066478 PMID:22088931
- NOTCH2: green, (monoallelic; Primary ovarian insufficiency) PMID:34794894 PMID:32772338
- NR5A1: green, (monoallelic; Spermatogenic failure 8,613957; 46XY sex reversal 3,612965) PMID:31513305
- NUP107: green, (biallelic; Ovarian dysgenesis 6 MIM#618078; primary amenorrhea) PMID:32684853 PMID:26485283
- NUP205: green, (both monoallelic and biallelic; Premature ovarian failure, MONDO:0019852, NUP205-related) PMID:26878725 PMID:31306055
- PANX1: red, (monoallelic; Oocyte maturation defect 7, MIM# 618550) PMID:30918116 PMID:32838805
- PATL2: red, (biallelic; Oocyte maturation defect 4, MIM# 617743) PMID:28965844 PMID:28965849
- PEX6: amber, (biallelic; Perrault syndrome) PMID:32399598 PMID:31555682
- PGRMC1: red, (monoallelic; Premature ovarian failure) PMID:25246111 PMID:18782852
- PMM2: green, (biallelic; Primary ovarian failure, MONDO:0005387; Congenital disorder of glycosylation, type Ia 212065)
- POF1B: amber, (x-linked; Premature ovarian failure 2B, MIM# 300604) PMID:16773570 PMID:25676666
- POLG: green, (both monoallelic and biallelic; Progressive external ophthalmoplegia, autosomal recessive 1 258450; Progressive external ophthalmoplegia, autosomal dominant 1 157640)
- POLR2C: amber, (monoallelic; Primary ovarian insufficiency MONDO:0005387, POLR2C-related) PMID:34794894 PMID:29367954
- POLR3A (RNA polymerase III subunit A): green, (biallelic; Leukodystrophy, hypomyelinating, 7, with or without oligodontia and/or hypogonadotropic hypogonadism MIM#607694) PMID:25339210
- POLR3B: green, (biallelic; Leukodystrophy, hypomyelinating, 8, with or without oligodontia and/or hypogonadotropic hypogonadism MIM#614381) PMID:25339210 PMID:27512013
- POLR3H: amber, (biallelic; Primary ovarian insufficiency MONDO:0005387, POLR3H-related) PMID:34794894 PMID:30830215
- POR (cytochrome p450 oxidoreductase): green, (biallelic; Disordered steroidogenesis due to cytochrome P450 oxidoreductase, MIM#613571) PMID:32242900
- POU5F1: red, (monoallelic; Primary ovarian insufficiency MONDO:0005387, POU5F1-related) PMID:21273125 PMID:33095795
- PRDM1: red, (monoallelic; Primary ovarian insufficiency) PMID:34794894 PMID:33095795
- PRDM9 (PR/SET domain 9): green, (monoallelic; Inherited primary ovarian failure MONDO:0019852)
- PREPL: green, (biallelic; Hypotonia-cystinuria syndrome; premature ovarian failure) PMID:34794894 PMID:28726805
- PROK2: red, (both monoallelic and biallelic; Hypogonadotropic hypogonadism 4 with or without anosmia, MIM# 610628)
- PROKR2: green, (both monoallelic and biallelic; Hypogonadotropic hypogonadism 3 with or without anosmia, MIM# 244200)
- PSMC3IP: green, (biallelic; Ovarian dysgenesis 3, MIM# 614324) PMID:21963259 PMID:35352317
- RCBTB1: red, (biallelic; Retinal dystrophy with or without extraocular anomalies MIM#617175) PMID:27486781
- REC8: amber, (biallelic; Infertility disorder, MONDO:0005047, REC8-related) PMID:34794894 PMID:15515002
- RECQL4: green, (biallelic; Rothmund-Thomson syndrome, MONDO:0010002)
- RNF216 (ring finger protein 216): green, (biallelic; Cerebellar ataxia and hypogonadotropic hypogonadism, MIM#	212840) PMID:25841028 PMID:23656588
- SEMA3A (semaphorin 3A): red, (monoallelic; Hypogonadotropic hypogonadism 16 with or without anosmia, MIM# 614897)
- SGO2: red, (biallelic; Perrault syndrome) PMID:27629923
- SOHLH1: green, (unknown; Ovarian dysgenesis 5 MIM#617690) PMID:25774885 PMID:16690745
- SOHLH2 (spermatogenesis and oogenesis specific basic helix-loop-helix 2): red, (monoallelic; Inherited premature ovarian failure MONDO:0019852, SOHLH2-related) PMID:24524832 PMID:19014927
- SOX8 (SRY-box transcription factor 8): red, (monoallelic; Infertility disorder, MONDO:0005047, SOX8-related) PMID:39595984 PMID:38235364
- SPATA22: green, (biallelic; Spermatogenic failure 96, MIM#621001; Premature ovarian failure 25, MIM#621002) PMID:34392356 PMID:35413094
- SPDYC: green, (biallelic; Primary ovarian failure, MONDO:0005387) PMID:41005306
- SPIDR (scaffold protein involved in DNA repair): green, (biallelic; Ovarian dysgenesis 9, MIM# 619665) PMID:34794894 PMID:34697795
- STAG3: green, (biallelic; Premature ovarian failure 8 MIM#615723) PMID:24597867 PMID:26059840
- STAR: green, (biallelic; Lipoid adrenal hyperplasia, MIM# 201710)
- SWSAP1: red, (biallelic; Primary ovarian insufficiency, MONDO:0005387, SWSAP1-related) PMID:40991243
- SYCE1: green, (biallelic; Premature ovarian failure 12, MIM# 616947) PMID:25062452 PMID:32917591
- SYCP2L: green, (biallelic; Premature ovarian failure 24, MIM# 620840) PMID:38521400 PMID:32303603
- SYSRN: red, (biallelic; Infertility disorder, MONDO:0005047) PMID:39192094
- TAC3: green, (biallelic; Hypogonadotropic hypogonadism 10 with or without anosmia, MIM# 614839)
- TACR3: green, (biallelic; Hypogonadotropic hypogonadism 11 with or without anosmia, MIM# 614840)
- TFAM: green, (biallelic; Perrault syndrome; primary ovarian insufficiency +/- seizures/intellectual disability/hearing loss) PMID:32399598
- TP63: green, (monoallelic; Premature ovarian failure-21, MIM#620311; Limb-mammary syndrome MIM#603543) PMID:34794894 PMID:17609671
- TUBB8: red, (both monoallelic and biallelic; Oocyte maturation defect 2, MIM# 616780) PMID:26789871 PMID:27273344
- TUFM: red, (biallelic; Inherited primary ovarian failure MONDO:0019852, TUFM-related) PMID:37468454
- TWNK: green, (biallelic; Perrault syndrome 5, 616138)
- TYMP: amber, (biallelic; Mitochondrial DNA depletion syndrome 1 (MNGIE type), MIM# 603041)
- UBR2 (ubiquitin protein ligase E3 component n-recognin 2): red, (monoallelic; Primary ovarian failure) PMID:33095795 PMID:34794894
- WDR11: red, (monoallelic; Hypogonadotropic hypogonadism 14 with or without anosmia, MIM# 614858)
- WDR62: amber, (monoallelic; Primary ovarian insufficiency) PMID:34794894 PMID:30102701
- WEE2: red, (biallelic; Oocyte maturation defect 5, MIM# 617996) PMID:29606300 PMID:30628060
- WRN: green, (biallelic; Werner syndrome MIM#277700) PMID:34794894 PMID:20301687
- WT1 (WT1 transcription factor): green, (monoallelic; Primary ovarian failure, MONDO:0005387)
- XRCC2: red, (biallelic; Premature ovarian failure 17, MIM#	619146; Spermatogenic failure, MIM#	619145) PMID:30489636 PMID:30042186
- XRCC4: red, (biallelic; Short stature, microcephaly, and endocrine dysfunction MIM#616541) PMID:25742519 PMID:34794894
- YTHDC2: green, (biallelic; Primary ovarian failure, MONDO:0005387)
- ZAR1: green, (monoallelic; Premature Ovarian Insufficiency MONDO:0005387, ZAR1-related; Multi locus imprinting disturbance in offspring) PMID:29574422 PMID:31598710
- ZNF483: amber, (monoallelic; primary ovarian failure MONDO:0005387) PMID:38951643
- ZP1: red, (both monoallelic and biallelic; Oocyte maturation defect 1, MIM# 615774) PMID:24670168 PMID:30810869
- ZP2 (zona pellucida glycoprotein 2): red, (biallelic; Oocyte maturation defect 6, MIM#	618353; Female infertility) PMID:30810869 PMID:29895852
- ZP3: green, (monoallelic; Oocyte maturation defect 3, MIM# 617712) PMID:28886344 PMID:30810869
- ZSWIM7: green, (biallelic; Primary ovarian failure, MONDO:0005387) PMID:40991243 PMID:34402903
